# oxidative demethylation

Organism: Mus musculus
Source: Gene Ontology annotations
Aspect: biological process
Evidence codes: IBA biological aspect of ancestor; IEA electronic annotation; ISO sequence orthology

The process of removing one or more methyl groups from a molecule, involving the oxidation (i.e. electron loss) of one or more atoms in the substrate.

Genes annotated directly (4):
- Cyp1a2 (cytochrome P450, family 1, subfamily a, polypeptide 2): involved in, IEA; ISO
- Cyp3a11 (cytochrome P450, family 3, subfamily a, polypeptide 11): involved in, IBA; ISO
- Cyp3a16 (cytochrome P450, family 3, subfamily a, polypeptide 16): involved in, IBA; ISO
- Cyp3a41a (cytochrome P450, family 3, subfamily a, polypeptide 41A): involved in, IBA; ISO

Genes annotated directly: involved in, ISO (9):
Cyp2c40, Cyp2c54, Cyp2c65, Cyp2c66, Cyp2c67, Cyp2c68, Cyp2c69, Cyp2d22, Cyp3a44

Genes annotated directly: involved in, IBA (4):
- Cyp3a13 (cytochrome P450, family 3, subfamily a, polypeptide 13)
- Cyp3a25 (cytochrome P450, family 3, subfamily a, polypeptide 25)
- Cyp3a57 (cytochrome P450, family 3, subfamily a, polypeptide 57)
- Cyp3a59 (cytochrome P450, family 3, subfamily a, polypeptide 59)

Further genes annotated to more specific terms (3):
- Alkbh1 (alkB homolog 1, histone H2A dioxygenase)
- Alkbh7 (alkB homolog 7)
- Jmjd6 (jumonji domain containing 6)

Identifier: GO:0070989
Parent terms: is a demethylation
Child terms with annotated genes: oxidative RNA demethylation (3)
